Organism: Homo sapiens
Source: ChEA3, Enrichr query co-occurrence library
Content: the 300 genes that most often appear with the factor in gene lists submitted for enrichment analysis

Co-occurring genes (297):
NCOA3, EGR1, HOOK2, BHLHE40, CDKN1A, KLF6, CTDSP2, BTG2, AURKB, LRIG1, DDIT4, FOS, PXDN, LONP1, FEM1C, TRAF3, CITED2, ZFP36L1, JUN, CCND1, JUNB, TXNIP, MYC, ITM2C, SGK1,
VEGFA, HHAT, DUSP12, ZFP36, DUSP6, NOTCH1, SERPINB8, POLR1G, PDPK1, DPYSL2, HOOK1, JARID2, CHD6, ID3, COLEC11, ARRDC3, SMIM29, PIGU, ID2, B3GNT2, CELSR1, OSER1, ARID5B, HBP1, STAT3,
IRS2, GNPDA1, MXD1, SOX4, MCL1, FZD9, SMAD7, KDM5B, PLK2, ATF3, CCND2, DNPEP, PHLDA1, NRIP1, HECA, GADD45A, KDM6B, CEMIP2, SMAD3, IER5, BCL2L11, INSIG1, BCL6, GADD45B, KLF4,
FOSL2, NFIL3, PMAIP1, EFNA2, IRF1, SESN1, RHOB, TRIB1, FLNB, PRNP, SRCAP, BRIP1, IRF2BP2, BTG1, NFKBIA, PPP1R15B, ID1, STAT1, ITPR1, VCAN, PITRM1, ENC1, CHD7, PIK3R1, IER3,
TGFBR3, TNFAIP3, RND3, CDK6, CCNG2, TSC22D1, POLR1B, KLHL24, MXI1, ARID1A, RGS2, SDC4, EFNB2, SERTAD2, PDCD4, LCOR, PTP4A3, PFKFB3, CEBPB, AHNAK, PLAGL2, CHEK2, FOXO3, GATD3, TOB1,
LPAR1, PNRC1, MTUS1, KLF10, CXCL10, HOOK3, TENT5A, KLF9, ADM, FOXO1, CCN1, NDRG1, CREBRF, THBS1, WEE1, ATXN1, FANCA, PRKCSH, PKN1, BCL11A, PGAP3, ACSL1, NFIB, EZH2, MELTF,
KDM3A, TET3, TSC22D3, DUSP5, WSB1, NR1D2, SLC38A2, HMGCS1, ZMAT3, MKNK2, NAMPT, UGCG, ZFP36L2, BCL2, HERPUD1, LDLR, PELI1, HIF1A, PTCH1, IVNS1ABP, JAG1, ZFHX3, IER2, PPM1K, HMOX1,
RRM2, SESN2, DOT1L, LRATD2, NR4A1, SOCS3, ERRFI1, CDKN1B, SLC7A5, SLC38A1, MMD, DDR2, MLLT3, NRP1, MAPK6, PTP4A1, NR4A2, TSC22D2, AXL, BIRC3, ICAM1, PGF, GDF15, TENT5C, TNRC6B,
NFIA, PLPP3, CDK19, MEF2C, SSBP2, IGF1R, DYRK2, TGIF1, STAT2, SPRY2, ABCA1, AFF1, NCOA7, HIVEP2, GADD45G, AGO2, PLPPR3, DHX15, AKT3, DHX8, MKI67, TP53INP1, MCM2, CLIC4, ARRDC4,
CD44, SLC2A1, MLF2, CSRNP1, AHR, ARHGEF3, TFRC, TCF7L2, SCARB2, SULF2, MRTFA, ADAR, PIK3IP1, LGALS1, LMNB1, CREM, MTCH1, KIF1B, TXNRD1, TRIB2, EFNA1, MAP3K1, LPIN1, IRS1, ABTB2,
HSPA8, ARL4A, TEF, MAFB, BCL9, HMGB2, MTMR4, SOAT2, PBX3, SLC20A1, HSPH1, KLF13, TGFBI, IFIT2, RNF38, DMTF1, IFITM3, KLF2, LGALS3BP, ZMIZ1, EPHA4, CBX5, NFKBIZ, TLE4, ZBTB34,
DAAM1, RFX3, CBX4, CTSC, PPM1D, SOX9, BRD2, SEC14L2, CYP1B1, CD274, IFIT3, S100A6, EPRS1, RALGDS, CHD9, FASN, NREP, GLUL, ARF4, TENT4A, FZD7, TUBB2A

Transcription factor: ZBTB5 (zinc finger and BTB domain containing 5)
